Organism: Homo sapiens
Source: ChEA3 tissue library, adipose
Content: genes co-expressed with the factor in samples of this tissue

Co-expressed genes (300):
LAGE3 NUBP2 ZNF428 KDM4A SNAI3 NAA80 NOP10 DNAL4 BCKDHA WDR18 OAZ3 GPBAR1 FAM86C2P RNF123 CARD19 INAFM1 XKR8 MRPL48 GTF3C2 TIGD2 COQ4 AC006116.27 SLC67A1-AS METTL6 VSIG2
AC004158.1 UBQLNL PPP1R26P4 MRPS21P1 RP11-325P15.1 THAP12P2 RP11-424C20.2 FSD1 PATZ1 XK ZBED1 DCDC2 UBIAD1 FBXW11 GDPD1 PARD6G MTATP6P2 ZSCAN2 PCDHGB2 RP5-877J2.1 PLPPR2 XAB2 CABP4 SLC38A6 TUBD1
RP11-315D16.2 COG2 CH17-64J14.4 TBC1D22A METTL17 FOXF2 STUM DOK5 NDUFAB1 ABHD5 TMEM213 GALNS CRPPA CTD-3088G3.8 SUOX AK1 NEU1 CTD-2265D6.2 LA16C-431H6.6 CSTF1 NRF1 DHODH LNX2 RCCD1 EGFLAM
RP11-488C13.1 HPSE PIGM MTLN WDR76 TIMMDC1 TRIP6 CCNQ ZNF778 TMEM256 NUDT14 TUFM NPTXR CWC15 OR7E38P ACHE CCDC127 HRK POGLUT1 TEN1 FAUP1 PDGFC DUSP11 ZFP91-CNTF ZNF205
ABCA13 NDUFV2 ATP5F1D ARL6IP4 GRHPR TJAP1 HEXIM1 TMEM141 STUB1 MRPS2 RHOG TMED4 RP11-449H3.3 BACH2 ZDHHC4 SRBD1 OPLAH CTC-281F24.3 AMFR MPDU1 ZNF641 MRPL36 TNNT1 MCRIP2 PTRH1
CH17-385C13.2 CEBPB NUDT22 PGP DELEC1 RBFA RPS6KB2 MBLAC1 IMP3 POLDIP2 OVCA2 H2BC26 VENTX RPS26 SGSM2 CFAP410 LYSMD3 PHB1 PSMB3 DEXI RCC1L PPP1R35 ZNF593 COQ9 CFAP20
PRPF31 ZNF322 GAMT MYG1 GNG5 OGFOD2 AKAP19 PPP1CA GGH NAPRT JMJD8 MRPL46 PPP1R16A EIF6 MTX1 PEX13 RP11-705C15.2 COX8A GFER ITGA8 PHKG2 ADRM1 SMIM26 C16orf95 DUS2
MANEAL ZSCAN29 SLC25A1P5 EEF1D WDR77 FKBP8 COX5B NUDT7 RP11-195F19.5 ECSIT TP53I13 GUK1 ESRRA RNF126 COQ10B CHMP6 SRA1 C16orf46 BCL7C NOP53 C14orf180 RABAC1 DCXR NUDT8 SIL1
PITRM1 VPS51 RCHY1 MDP1 CACFD1 ACADS SETP5 PPIP5K1 SLIRP NR2F6 FITM2 ARHGAP10 MED27 CBR3 ORAI3 BPHL PELI3 MED8 EMC9 LIAT1 PSMG3 NDUFV1 ABHD14A TSTD3P MRPS18A
GJC3 FLVCR2 ISOC2 RAB1B TST NOM1 GCSHP5 ZC3H12A ZCCHC17 CYC1 MAX RPL13AP7 NDUFB11 SLC25A11 ZFTA POLR1H ADISSP COA3 ATG101 ENDOG ZBTB45 SLC50A1 ZNF174 CUL9 RPS10
GDF7 TIMM13 FAM86C1P SEMA3F UQCRQ DGCR6L UBL5 MRPL28 TOMM40 REC8 ZNF510 DGUOK OXLD1 MRAP STK25 PRADC1 SLC25A1 NDUFV2P1 STAG3L2 FAM110A HSD17B10 Z97634.3 MRPL4 FKBP4 PIGA
PRDX2 AC007325.4 MRPS34 MRPL54 MRPS26 NECAB3 NDUFV3 NDUFC2 WDR24 MAZ FAM187A UQCR10 MIPEP RBM38 IZUMO4 BORCS6 TTC36 C8orf82 TMEM223 MYL6B RPS19BP1 RP1-302G2.5 DLGAP2 LSM1 EXOSC4

Transcription factor: THAP3 (THAP domain containing 3)
